Organism: Homo sapiens
Source: miEAA, miRWalk GO mature

microRNAs (153):
hsa-let-7a-5p, hsa-let-7b-5p, hsa-let-7c-5p, hsa-let-7d-5p, hsa-miR-1-3p, hsa-miR-101-3p, hsa-miR-103a-3p, hsa-miR-106a-5p, hsa-miR-106b-5p, hsa-miR-107, hsa-miR-10a-5p, hsa-miR-122-5p, hsa-miR-1226-3p, hsa-miR-124-3p, hsa-miR-125a-5p, hsa-miR-125b-5p, hsa-miR-126-3p, hsa-miR-1260b, hsa-miR-128-3p, hsa-miR-1301-3p, hsa-miR-1307-3p, hsa-miR-130a-3p, hsa-miR-130b-3p, hsa-miR-130b-5p, hsa-miR-132-3p,
hsa-miR-133a-3p, hsa-miR-134-5p, hsa-miR-138-5p, hsa-miR-140-5p, hsa-miR-141-3p, hsa-miR-143-3p, hsa-miR-144-3p, hsa-miR-145-5p, hsa-miR-146b-3p, hsa-miR-147a, hsa-miR-149-5p, hsa-miR-150-5p, hsa-miR-155-5p, hsa-miR-15a-5p, hsa-miR-15b-5p, hsa-miR-16-5p, hsa-miR-17-3p, hsa-miR-17-5p, hsa-miR-182-5p, hsa-miR-185-5p, hsa-miR-186-5p, hsa-miR-18a-3p, hsa-miR-18a-5p, hsa-miR-191-5p, hsa-miR-192-5p,
hsa-miR-193b-3p, hsa-miR-195-5p, hsa-miR-196a-5p, hsa-miR-196b-5p, hsa-miR-197-3p, hsa-miR-19a-3p, hsa-miR-19b-3p, hsa-miR-200b-3p, hsa-miR-200c-3p, hsa-miR-204-5p, hsa-miR-205-5p, hsa-miR-20a-5p, hsa-miR-20b-5p, hsa-miR-21-5p, hsa-miR-218-5p, hsa-miR-221-3p, hsa-miR-222-3p, hsa-miR-23a-3p, hsa-miR-23b-3p, hsa-miR-24-3p, hsa-miR-25-3p, hsa-miR-26a-5p, hsa-miR-26b-5p, hsa-miR-27a-3p, hsa-miR-27b-3p,
hsa-miR-296-3p, hsa-miR-29a-3p, hsa-miR-29b-3p, hsa-miR-29c-3p, hsa-miR-301a-3p, hsa-miR-302a-3p, hsa-miR-302d-3p, hsa-miR-30a-3p, hsa-miR-30a-5p, hsa-miR-30c-1-3p, hsa-miR-30c-5p, hsa-miR-31-3p, hsa-miR-31-5p, hsa-miR-3157-5p, hsa-miR-3200-3p, hsa-miR-320a-3p, hsa-miR-320b, hsa-miR-324-3p, hsa-miR-324-5p, hsa-miR-326, hsa-miR-328-3p, hsa-miR-330-3p, hsa-miR-331-3p, hsa-miR-335-5p, hsa-miR-339-5p,
hsa-miR-342-5p, hsa-miR-34a-5p, hsa-miR-34b-3p, hsa-miR-34b-5p, hsa-miR-361-5p, hsa-miR-3620-3p, hsa-miR-365a-3p, hsa-miR-372-3p, hsa-miR-373-3p, hsa-miR-375-3p, hsa-miR-377-3p, hsa-miR-378a-3p, hsa-miR-378a-5p, hsa-miR-383-5p, hsa-miR-3943, hsa-miR-409-3p, hsa-miR-421, hsa-miR-423-3p, hsa-miR-423-5p, hsa-miR-424-5p, hsa-miR-425-5p, hsa-miR-455-3p, hsa-miR-484, hsa-miR-500a-5p, hsa-miR-503-5p,
hsa-miR-504-5p, hsa-miR-519a-3p, hsa-miR-520c-3p, hsa-miR-520g-3p, hsa-miR-520h, hsa-miR-532-3p, hsa-miR-559, hsa-miR-615-3p, hsa-miR-633, hsa-miR-652-3p, hsa-miR-661, hsa-miR-7-5p, hsa-miR-744-5p, hsa-miR-760, hsa-miR-766-3p, hsa-miR-769-5p, hsa-miR-877-3p, hsa-miR-9-5p, hsa-miR-92a-3p, hsa-miR-92b-3p, hsa-miR-93-3p, hsa-miR-93-5p, hsa-miR-935, hsa-miR-941, hsa-miR-96-5p,
hsa-miR-98-5p, hsa-miR-99a-5p, hsa-miR-99b-3p

microRNA set: GO0002576 platelet degranulation
